# adult pineal parenchymal tumor

Organism: Danio rerio
Source: Alliance of Genome Resources disease annotations
Evidence codes: IEA electronic annotation

Associated genes (1):
- mki67 (marker of proliferation Ki-67): marker via orthology, IEA based on MKI67 (Hsa)

Identifier: DOID:5031
Synonyms: adult pineal parenchymal neoplasm
Parent terms: is a pineal gland cancer
